GO term: peptidyl-lysine hydroxylation to 5-hydroxy-L-lysine
Species: Drosophila melanogaster
Database: Gene Ontology annotations
Description: The hydroxylation of peptidyl-lysine to peptidyl-5-hydroxy-L-lysine.
Identifier: GO:0018395
Parent terms: is a peptidyl-lysine hydroxylation
Aspect: biological process
Evidence codes: ISS sequence or structural similarity

Genes annotated directly (1):
- JMJD6 (Jumonji domain containing 6): involved in, ISS
